Organism: Homo sapiens
Source: DisGeNET, curated associations
Class: Disease or Syndrome

Associated genes (12):
- BCHE (butyrylcholinesterase): score 0.30; CTD; 1 papers
- CNR2 (cannabinoid receptor 2): score 0.30; CTD; 1 papers
- GDNF (glial cell derived neurotrophic factor): score 0.30; CTD; 1 papers
- NOS2 (nitric oxide synthase 2): score 0.30; CTD; 1 papers
- PRKN (parkin RBR E3 ubiquitin protein ligase): score 0.30; CTD; 1 papers
- ABCB1 (ATP binding cassette subfamily B member 1): score 0.30; CTD; 1 papers
- PON1 (paraoxonase 1): score 0.30; CTD; 1 papers
- RGS2 (regulator of G protein signaling 2): score 0.30; CTD; 1 papers
- SHH (sonic hedgehog signaling molecule): score 0.30; CTD; 1 papers
- TFAM (transcription factor A, mitochondrial): score 0.30; CTD; 1 papers
- ATP13A2 (ATPase cation transporting 13A2): score 0.30; CTD; 1 papers
- FMC1 (formation of mitochondrial complex V assembly factor 1): score 0.30; CTD; 1 papers

Disease: Parkinson Disease, Secondary Vascular
UMLS: C0751414
